GO term: EMC complex
Species: Xenopus laevis
Database: Gene Ontology annotations
Description: A transmembrane protein complex located in the endoplasmic reticulum (ER) involved in the insertion of newly synthesized proteins in the membrane of the ER. In S. cerevisiae, it has six members: EMC1, EMC2, AIM27, EMC4, KRE27, and EMC6.
Identifier: GO:0072546
Parent terms: is a membrane protein complex; is a endoplasmic reticulum protein-containing complex; part of endoplasmic reticulum membrane
Aspect: cellular component
Evidence codes: IEA electronic annotation; ISS sequence or structural similarity

Genes annotated directly (3):
- emc1.L (ER membrane protein complex subunit 1 L homeolog): part of, IEA; ISS
- emc6.S (ER membrane protein complex subunit 6 S homeolog): part of, IEA; ISS
- mmgt1.L (membrane magnesium transporter 1 L homeolog): part of, ISS; IEA

Genes annotated directly: part of, IEA (5):
- emc8.S (ER membrane protein complex subunit 8 S homeolog)
- emc6.L (ER membrane protein complex subunit 6 L homeolog)
- emc1.S (ER membrane protein complex subunit 1 S homeolog)
- emc9.L (ER membrane protein complex subunit 9 L homeolog)
- emc8.L (ER membrane protein complex subunit 8 L homeolog)

Genes annotated directly: part of, ISS (5):
emc10.L emc2.L emc2.S emc4.L mmgt1.S
